CNTFR-CLCF1 complex
Mus musculus, Gene Ontology annotations

A protein complex that is composed of two soluble ciliary neurotrophic factor receptor alpha subunits (product of the CNTFR gene) and two molecules of cardiotrophin-like cytokine factor 1 (product of the CLCF1 gene). The complex is secreted into the extracellular space.

Identifier: GO:0097059
Parent terms: is a extracellular protein-containing complex
Aspect: cellular component
Evidence codes: IBA biological aspect of ancestor; IEA electronic annotation; ISO sequence orthology

Genes annotated directly (2):
- Clcf1 (cardiotrophin-like cytokine factor 1): part of, IBA; IEA; ISO
- Cntfr (ciliary neurotrophic factor receptor): part of, IBA; IEA; ISO
